# cardiolipin synthase (CMP-forming) activity

Organism: Drosophila melanogaster
Source: Gene Ontology annotations
Aspect: molecular function
Evidence codes: IBA biological aspect of ancestor; IDA direct assay; IEA electronic annotation

Catalysis of the reaction: a CDP-1,2-diacyl-sn-glycerol + a 1,2-diacyl-sn-glycero-3-phospho-(1'-sn-glycerol) = a cardiolipin + CMP + H+.

Genes annotated directly (1):
- CLS (Cardiolipin synthase): enables, IDA PMID:21539786; IEA; IBA

Identifier: GO:0043337
Synonyms: CDP-diacylglycerol-phosphatidylglycerol phosphatidyltransferase activity
Parent terms: is a phosphatidyltransferase activity
